Organism: Xenopus tropicalis
Source: Alliance of Genome Resources disease annotations
Evidence codes: IEA electronic annotation

Associated genes (10):
- fer1l6 (fer-1-like family member 6): implicated via orthology, IEA based on fer-1 (Cel)
- dysfl (dysferlin like): implicated via orthology, IEA based on fer-1 (Cel)
- otof (otoferlin): implicated via orthology, IEA based on fer-1 (Cel)
- fkrp (fukutin related protein): implicated via orthology, IEA based on FKRP (Hsa)
- gsr (glutathione reductase): implicated via orthology, IEA based on GLR1 (Sce)
- myof (myoferlin, gene 1): implicated via orthology, IEA based on fer-1 (Cel), myof (Dre)
- sgcg (sarcoglycan gamma): implicated via orthology, IEA based on Sgcg (Mmu)
- trip4 (thyroid hormone receptor interactor 4): implicated via orthology, IEA based on TRIP4 (Hsa)
- LOC101734097 (fer-1-like protein 4): implicated via orthology, IEA based on fer-1 (Cel)
- LOC100487361 (myoferlin): implicated via orthology, IEA based on fer-1 (Cel)

Further genes annotated to more specific terms (60):
dnajb5, hnrnpab, vcp, dnajb13, lmnb2, popdc3, lmna, anxa11, pomgnt1, trim2, sgcd, dag1, pomt2, tcap, sgcb, jag2, pomk, popdc1, tnf, dnajb1, msi1, gmppb, dnajb2, hnrnpa2b1, capn3,
pomgnt2, poglut1, plec, pomt1, cav3, cav3.2, tor1aip2, crppa, hnrnpa3, hnrnpa1, inpp5k, vdr, ano5, ldb3, msi2, egf, hnrnpdl, lmnb3, trappc11, trim3, des, ttn, lmnb1, lama2, psmc5,
hnrnpd, sgca, dnajb4, mtap, hmgcr, fktn, snupn, myot, tnpo3, dnajb6

Disease: limb-girdle muscular dystrophy
A muscular dystrophy that is characterized by weakening of the muscles of the hip and shoulders which comprise the limb girdle muscles.
Identifier: DOID:11724
Synonyms: Erb's muscular dystrophy; Leyden-Mbius muscular dystrophy; limb-girdle muscular dystrophies; Limb-Girdle Syndrome; myopathic limb-girdle syndrome
Parent terms: is a muscular dystrophy
Child terms with annotated genes: inclusion body myopathy with Paget disease of bone and frontotemporal dementia (12); congenital muscular dystrophy with cataracts and intellectual disability (1); diaphyseal medullary stenosis with malignant fibrous histiocytoma (1); epidermolysis bullosa simplex with muscular dystrophy (1); autosomal dominant limb-girdle muscular dystrophy (20); autosomal recessive limb-girdle muscular dystrophy (34)
